Organism: Homo sapiens
Source: Harmonizome dataset GO Biological Process Annotations
Set type: biological process
Association: gene-biological process associations from curated gene annotations
Measurement: association by literature curation

Genes (8):
NELFE CTR9 ZC3H14 RNF40 SUPT5H RNF20 CCNT1 CDK9

Gene list: negative regulation of mrna polyadenylation
Any process that stops, prevents or reduces the frequency, rate or extent of mRNA polyadenylation. (Gene Ontology, GO_1900364)
Link: http://amigo.geneontology.org/amigo/term/GO:1900364
